Organism: Homo sapiens
Source: GenCC gene-disease validity submissions

Genes (3):
- ABCC8 (ATP binding cassette subfamily C member 8): definitive (autosomal dominant, ClinGen) PMID:7716547 PMID:9488482
- HK1 (hexokinase 1): strong (autosomal dominant, PanelApp Australia) PMID:7655856 PMID:12393545
- FOXA2 (forkhead box A2): strong (autosomal dominant, PanelApp Australia) PMID:11445544 PMID:28973288

Disease: hyperinsulinism
Identifier: MONDO:0002177
